Organism: Homo sapiens
Source: Enrichr library Rare Diseases AutoRIF Gene Lists
Set type: genes associated with a disease
Resource: https://amp.pharm.mssm.edu/geneshot/

Genes (101):
ACE, AFM, ANO5, BAG3, BAX, C2, CA2, CAPN3, CASP3, CAV1, CAV3, CAVIN1, CCN2, CD34, CD4, CELF1, CHKB, CIC, CLC, CLCN1, CNBP, COIL, COL6A1, COL6A2, COL6A3,
CRPPA, DAG1, DMD, DMPK, DNAJB6, DUX4, DYSF, EMD, FHL1, FKRP, FKTN, FLNC, FRG1, GAA, GCG, GMPPB, GNE, HP, ITGA7, KIT, KY, LAMA2, LMNA, LTBP4, MBNL1,
MBNL2, MIP, MSC, MSTN, MTM1, MTOR, MYC, MYF5, MYH7, MYOD1, MYOG, NAV1, NOS1, NUCLEOLIN, PABPN1, PAX3, PAX7, PGC, PGD, PLEC, POLE, POMGNT1, POMT1, POMT2, PPARGC1A,
PRKN, RAN, REN, RHO, RYR1, RYR2, RYR3, SELENON, SGCA, SGCB, SGCD, SGCG, SIRT1, SMCHD1, SMN1, SMN2, SPP1, STAR, TCAP, TG, TGFB1, TNF, TRIM32, TTN, UTRN,
VCP

Gene list: Muscular dystrophy
